Organism: Mus musculus
Source: miEAA, GO Annotations indirect mature

microRNAs (65):
mmu-miR-425-5p, mmu-miR-15a-5p, mmu-miR-24-3p, mmu-miR-541-5p, mmu-miR-362-3p, mmu-miR-511-3p, mmu-miR-466i-5p, mmu-miR-223-3p, mmu-miR-181a-5p, mmu-miR-466p-5p, mmu-miR-137-3p, mmu-miR-466l-5p, mmu-miR-6902-3p, mmu-miR-128-3p, mmu-miR-466c-3p, mmu-miR-466m-3p, mmu-miR-204-5p, mmu-miR-466d-5p, mmu-miR-669c-3p, mmu-miR-467f, mmu-miR-466l-3p, mmu-miR-297b-5p, mmu-miR-297c-5p, mmu-miR-218-5p, mmu-miR-5098,
mmu-miR-466q, mmu-miR-466i-3p, mmu-let-7b-5p, mmu-miR-344e-3p, mmu-miR-466b-3p, mmu-miR-466a-5p, mmu-miR-30e-5p, mmu-miR-340-5p, mmu-miR-1187, mmu-miR-149-5p, mmu-miR-297a-5p, mmu-miR-7008-3p, mmu-miR-324-3p, mmu-miR-103-3p, mmu-miR-9-5p, mmu-miR-344d-3p, mmu-miR-155-5p, mmu-miR-1198-5p, mmu-miR-329-3p, mmu-miR-301b-3p, mmu-miR-3473c, mmu-miR-466o-3p, mmu-miR-26a-5p, mmu-miR-409-5p, mmu-miR-3059-5p,
mmu-miR-34b-5p, mmu-miR-343, mmu-miR-7b-5p, mmu-miR-466p-3p, mmu-miR-466e-5p, mmu-miR-410-3p, mmu-miR-124-5p, mmu-miR-758-3p, mmu-miR-7026-3p, mmu-miR-17-5p, mmu-miR-3057-5p, mmu-miR-1b-5p, mmu-miR-129-5p, mmu-miR-466k, mmu-miR-466f-3p

microRNA set: myelination in peripheral nervous system (GO:0022011)
